Organism: Sus scrofa
Source: Gene Ontology annotations
Aspect: biological process
Evidence codes: IEA electronic annotation

Genes annotated directly (1):
- PDGFB (platelet derived growth factor subunit B): involved in, IEA

Further genes annotated to more specific terms (1):
PDGFRB

GO term: positive regulation of metanephric mesenchymal cell migration
Any process that activates or increases the frequency, rate or extent of metanephric mesenchymal cell migration.
Identifier: GO:2000591
Parent terms: is a positive regulation of cell migration; is a regulation of metanephric mesenchymal cell migration
Regulates: positively regulates metanephric mesenchymal cell migration
Child terms with annotated genes: positive regulation of metanephric mesenchymal cell migration by platelet-derived growth factor receptor-beta signaling pathway (2)
